Gene list: hepatitis a
Organism: Homo sapiens
Source: Harmonizome dataset DISEASES Text-mining Gene-Disease Association Evidence Scores
Set type: disease
Association: gene-disease associations from automated text-mining of biomedical literature
Measurement: association by text-mining
A viral infectious disease that results_in inflammation located_in liver, has_material_basis_in Hepatitis A virus, which is transmitted_by ingestion of contaminated food or water, or transmitted_by direct contact with an infected person. The infection has_symptom fever, has_symptom fatigue, has_symptom loss of appetite, has_symptom nausea, has_symptom vomiting, has_symptom abdominal pain, has_symptom clay-colored bowel movements, has_symptom joint pain, and has_symptom jaundice. (Human Disease Ontology, DOID_12549)

Genes (104):
- HBE1 (hemoglobin subunit epsilon 1)
- F2 (coagulation factor II, thrombin)
- F8 (coagulation factor VIII)
- GOT1 (glutamic-oxaloacetic transaminase 1)
- GOT2 (glutamic-oxaloacetic transaminase 2)
- SEM1 (SEM1 26S proteasome subunit)
- CD79A (CD79a molecule)
- CD4 (CD4 molecule)
- GGT1 (gamma-glutamyltransferase 1)
- F9 (coagulation factor IX)
- ALPG (alkaline phosphatase, germ cell)
- ALPP (alkaline phosphatase, placental)
- ALPL (alkaline phosphatase, biomineralization associated)
- ERAL1 (Era like 12S mitochondrial rRNA chaperone 1)
- THAP3 (THAP domain containing 3)
- ALB (albumin)
- GGT2P (gamma-glutamyltransferase 2, pseudogene)
- BCO1 (beta-carotene oxygenase 1)
- IDH3G (isocitrate dehydrogenase (NAD(+)) 3 non-catalytic subunit gamma)
- IDH3A (isocitrate dehydrogenase (NAD(+)) 3 catalytic subunit alpha)
- IDH3B (isocitrate dehydrogenase (NAD(+)) 3 non-catalytic subunit beta)
- GOT1L1 (glutamic-oxaloacetic transaminase 1 like 1)
- GET4 (guided entry of tail-anchored proteins factor 4)
- BICD1 (BICD cargo adaptor 1)
- THEM5 (thioesterase superfamily member 5)
- G6PD (glucose-6-phosphate dehydrogenase)
- AKR7A2 (aldo-keto reductase family 7 member A2)
- ATP5F1E (ATP synthase F1 subunit epsilon)
- PDGFB (platelet derived growth factor subunit B)
- ATAD3A (ATPase family AAA domain containing 3A)
- DEGS1 (delta 4-desaturase, sphingolipid 1)
- MAVS (mitochondrial antiviral signaling protein)
- DNAJC15 (DnaJ heat shock protein family (Hsp40) member C15)
- GPANK1 (G-patch domain and ankyrin repeats 1)
- BORA (BORA aurora kinase A activator)
- PRNT (prion locus lncRNA, testis expressed)
- OR10K1 (olfactory receptor family 10 subfamily K member 1)
- GPT2 (glutamic--pyruvic transaminase 2)
- F5 (coagulation factor V)
- SCNN1D (sodium channel epithelial 1 subunit delta)
- PEX14 (peroxisomal biogenesis factor 14)
- BIN2 (bridging integrator 2)
- SLC43A2 (solute carrier family 43 member 2)
- HAVCR1 (hepatitis A virus cellular receptor 1)
- AHSG (alpha 2-HS glycoprotein)
- EXTL3 (exostosin like glycosyltransferase 3)
- CELA2A (chymotrypsin like elastase 2A)
- DCSTAMP (dendrocyte expressed seven transmembrane protein)
- FBN2 (fibrillin 2)
- SAG (S-antigen visual arrestin)
- CORO1A (coronin 1A)
- ACTA1 (actin alpha 1, skeletal muscle)
- RAF1 (Raf-1 proto-oncogene, serine/threonine kinase)
- NDUFA5 (NADH:ubiquinone oxidoreductase subunit A5)
- WRAP73 (WD repeat containing, antisense to TP73)
- NDUFS7 (NADH:ubiquinone oxidoreductase core subunit S7)
- HLA-DMA (major histocompatibility complex, class II, DM alpha)
- RERE (arginine-glutamic acid dipeptide repeats)
- CRP (C-reactive protein)
- PLCH2 (phospholipase C eta 2)
- FEV (FEV transcription factor, ETS family member)
- PDE10A (phosphodiesterase 10A)
- PATE1 (prostate and testis expressed 1)
- ACKR1 (atypical chemokine receptor 1 (Duffy blood group))
- IFNA1 (interferon alpha 1)
- HTRA1 (HtrA serine peptidase 1)
- CFB (complement factor B)
- F11R (F11 receptor)
- ABCB6 (ATP binding cassette subfamily B member 6 (LAN blood group))
- OR4F29 (olfactory receptor family 4 subfamily F member 29)
- IFNL1 (interferon lambda 1)
- RIGI (RNA sensor RIG-I)
- HLA-A (major histocompatibility complex, class I, A)
- MATN1 (matrilin 1)
- GPT (glutamic--pyruvic transaminase)
- HVCN1 (hydrogen voltage gated channel 1)
- FYB1 (FYN binding protein 1)
- NDUFB9 (NADH:ubiquinone oxidoreductase subunit B9)
- PIGA (phosphatidylinositol glycan anchor biosynthesis class A)
- SEMG1 (semenogelin 1)
- CHMP2A (charged multivesicular body protein 2A)
- PCSK9 (proprotein convertase subtilisin/kexin type 9)
- AFP (alpha fetoprotein)
- NTSR1 (neurotensin receptor 1)
- HLA-C (major histocompatibility complex, class I, C)
- KMT2A (lysine methyltransferase 2A)
- SPAG9 (sperm associated antigen 9)
- KRAS (KRas proto-oncogene, GTPase)
- WDR11 (WD repeat domain 11)
- DPT (dermatopontin)
- F7 (coagulation factor VII)
- F12 (coagulation factor XII)
- F3 (coagulation factor III, tissue factor)
- VWF (von Willebrand factor)
- SEPSECS (Sep (O-phosphoserine) tRNA:Sec (selenocysteine) tRNA synthase)
- DHX9 (DExH-box helicase 9)
- HLA-DRB1 (major histocompatibility complex, class II, DR beta 1)
- PTPRN (protein tyrosine phosphatase receptor type N)
- SH3BP5 (SH3 domain binding protein 5)
- CP (ceruloplasmin)
- LAP3 (leucine aminopeptidase 3)
- APBB1IP (amyloid beta precursor protein binding family B member 1 interacting protein)
- CD48 (CD48 molecule)
- CA12 (carbonic anhydrase 12)
